Organism: Homo sapiens
Source: Harmonizome dataset GO Biological Process Annotations 2023
Set type: biological process
Association: gene-biological process associations from curated gene annotations
Measurement: association by literature curation

Genes (10):
- BDNF (brain derived neurotrophic factor)
- KIDINS220 (kinase D interacting substrate 220)
- MAGI2 (membrane associated guanylate kinase, WW and PDZ domain containing 2)
- NGF (nerve growth factor)
- NTF3 (neurotrophin 3)
- NTF4 (neurotrophin 4)
- NTRK1 (neurotrophic receptor tyrosine kinase 1)
- RAP1A (RAP1A, member of RAS oncogene family)
- RAPGEF1 (Rap guanine nucleotide exchange factor 1)
- RAPGEF2 (Rap guanine nucleotide exchange factor 2)

Gene set: nerve growth factor signaling pathway
A series of molecular signals initiated by the binding of nerve growth factor (NGF) to a receptor on the surface of the target cell, and ending with regulation of a downstream cellular process, e.g. transcription. (Gene Ontology, GO_0038180)
Link: http://amigo.geneontology.org/amigo/term/GO_0038180
